Organism: Mus musculus
Source: DoRothEA
Confidence scale: A (highest, curated) to E (lowest, predicted from motifs or co-expression)

Confidence A, positive mode of regulation (10):
Alox15, Bcl2l1, Ccl17, Cish, Fos, Il4, Irf1, Rhoa, Slc26a4, Socs1

Transcription factor: Stat6 (signal transducer and activator of transcription 6)
